Organism: Caenorhabditis elegans
Source: Alliance of Genome Resources disease annotations
Evidence codes: IEA electronic annotation

Associated genes (3):
- ver-1 (Protein ver-1): marker via orthology, IEA based on FLT4 (Hsa), KDR (Hsa)
- ver-3 (Tyrosine-protein kinase receptor ver-3): marker via orthology, IEA based on FLT4 (Hsa), KDR (Hsa)
- ver-4 (Tyrosine-protein kinase receptor ver-4): marker via orthology, IEA based on FLT4 (Hsa), KDR (Hsa)

Further genes annotated to more specific terms (3):
- rac-2 (Ras-related protein rac-2)
- cka-2 (Choline kinase A2)
- cyd-1 (G1/S-specific cyclin-D)

Disease: lymphangioma
A benign vascular tumor that is composed of dilated lymphatic channels.
Identifier: DOID:1475
Synonyms: benign lymphangioma; Cavernous Lymphangioma; cavernous lymphangiomas; congenital lymphangioma; Lymphangioendothelioma; Lymphangioendotheliomas
Parent terms: is a benign vascular tumor; is a Lymphatic Vessel Tumors
Child terms with annotated genes: colonic benign neoplasm (3)
